Relations of Homo sapiens LZTR1 in MSigDB transcription factor motif sets, through Pathway Commons

LZTR1 has its expression controlled by TP53.